Organism: Canis lupus familiaris
Source: Gene Ontology annotations
Aspect: molecular function
Evidence codes: IEA electronic annotation

Genes annotated directly (1):
- RBKS: enables, IEA

GO term: ribokinase activity
Catalysis of the reaction: ATP + D-ribose = ADP + D-ribose 5-phosphate.
Identifier: GO:0004747
Parent terms: is a phosphotransferase activity, alcohol group as acceptor; is a carbohydrate kinase activity
